TUBG1
Homo sapiens, miEAA, NPInter mature

microRNAs (3):
- hsa-miR-187-3p
- hsa-miR-324-3p
- hsa-miR-1229-3p
